# L-703606

Organism: Homo sapiens
Source: Probes & Drugs

Targets (8):
- LMNA (lamin A/C): biochemical pActivity 4.45
- PMP22 (peripheral myelin protein 22): biochemical pActivity 4.62
- MTOR (mechanistic target of rapamycin kinase): cellular pActivity 4.78
- MEN1 (menin 1): biochemical pActivity 5.1
- KMT2A (lysine methyltransferase 2A): biochemical pActivity 5.1
- GMNN (geminin DNA replication inhibitor): biochemical pActivity 4.75
- KDM4E (lysine demethylase 4E): biochemical pActivity 4.45
- FTL (ferritin light chain): biochemical pActivity 4.5
